PMC3196688-1755-8794-4-71-S3.DOC-1-development LT Up
Homo sapiens, Enrichr library Rummagene signatures

Study: PMC3196688
Set type: gene sets mined from supplementary tables of open-access papers
Resource: https://rummagene.com/

Labelled up (93):
- ABTB2 (ankyrin repeat and BTB domain containing 2)
- AQP9 (aquaporin 9)
- AVIL (advillin)
- B4GALT1 (beta-1,4-galactosyltransferase 1)
- BCL2A1 (BCL2 related protein A1)
- BCL2L11 (BCL2 like 11)
- BID (BH3 interacting domain death agonist)
- BPGM (bisphosphoglycerate mutase)
- BTG3 (BTG anti-proliferation factor 3)
- CCL18 (C-C motif chemokine ligand 18)
- CCL2 (C-C motif chemokine ligand 2)
- CCL3 (C-C motif chemokine ligand 3)
- CCL3L1 (C-C motif chemokine ligand 3 like 1)
- CCL3L3 (C-C motif chemokine ligand 3 like 3)
- CCL5 (C-C motif chemokine ligand 5)
- CCL7 (C-C motif chemokine ligand 7)
- CD40 (CD40 molecule)
- CD44 (CD44 molecule (IN blood group))
- CD47 (CD47 molecule)
- CDC25B (cell division cycle 25B)
- CSF1 (colony stimulating factor 1)
- CXCL1 (C-X-C motif chemokine ligand 1)
- CXCL10 (C-X-C motif chemokine ligand 10)
- CXCL2 (C-X-C motif chemokine ligand 2)
- CXCL3 (C-X-C motif chemokine ligand 3)
- CXCL5 (C-X-C motif chemokine ligand 5)
- CXCL6 (C-X-C motif chemokine ligand 6)
- CYLD (CYLD lysine 63 deubiquitinase)
- CYP1B1 (cytochrome P450 family 1 subfamily B member 1)
- DRAM1 (DNA damage regulated autophagy modulator 1)
- DUOX2 (dual oxidase 2)
- EBI3 (Epstein-Barr virus induced 3)
- EHF (ETS homologous factor)
- FGF2 (fibroblast growth factor 2)
- FSTL3 (follistatin like 3)
- GABBR1 (gamma-aminobutyric acid type B receptor subunit 1)
- GAD1 (glutamate decarboxylase 1)
- GSDME (gasdermin E)
- GZMA (granzyme A)
- GZMB (granzyme B)
- GZMH (granzyme H)
- HSD11B1 (hydroxysteroid 11-beta dehydrogenase 1)
- ICAM1 (intercellular adhesion molecule 1)
- IFITM1 (interferon induced transmembrane protein 1)
- IFITM3 (interferon induced transmembrane protein 3)
- IL1A (interleukin 1 alpha)
- IL1B (interleukin 1 beta)
- IL7R (interleukin 7 receptor)
- IRAK2 (interleukin 1 receptor associated kinase 2)
- ITGB8 (integrin subunit beta 8)
- JAG1 (jagged canonical Notch ligand 1)
- JAK2 (Janus kinase 2)
- KRAS (KRas proto-oncogene, GTPase)
- LAMB3 (laminin subunit beta 3)
- LYN (LYN proto-oncogene, Src family tyrosine kinase)
- MMP3 (matrix metallopeptidase 3)
- MMP7 (matrix metallopeptidase 7)
- MXD1 (MAX dimerization protein 1)
- NAV1 (neuron navigator 1)
- NCOA7 (nuclear receptor coactivator 7)
- NFKB1 (nuclear factor kappa B subunit 1)
- NRCAM (neuronal cell adhesion molecule)
- NRP2 (neuropilin 2)
- OPTN (optineurin)
- PHC1 (polyhomeotic homolog 1)
- PIM1 (Pim-1 proto-oncogene, serine/threonine kinase)
- PML (PML nuclear body scaffold)
- PRRX1 (paired related homeobox 1)
- PTGS2 (prostaglandin-endoperoxide synthase 2)
- RARRES1 (retinoic acid receptor responder 1)
- RND1 (Rho family GTPase 1)
- SERPINB2 (serpin family B member 2)
- SERPINB3 (serpin family B member 3)
- SERPINB4 (serpin family B member 4)
- SLC9B2 (solute carrier family 9 member B2)
- SMTN (smoothelin)
- SNCAIP (synuclein alpha interacting protein)
- SP100 (SP100 nuclear body protein)
- SPHK1 (sphingosine kinase 1)
- STAT1 (signal transducer and activator of transcription 1)
- SYN1 (synapsin I)
- TFPI2 (tissue factor pathway inhibitor 2)
- TLR2 (toll like receptor 2)
- TNC (tenascin C)
- TNFAIP2 (TNF alpha induced protein 2)
- TNFAIP3 (TNF alpha induced protein 3)
- TNFAIP8 (TNF alpha induced protein 8)
- TNFRSF1B (TNF receptor superfamily member 1B)
- TNIP1 (TNFAIP3 interacting protein 1)
- TRAF3IP2 (TRAF3 interacting protein 2)
- TRIB2 (tribbles pseudokinase 2)
- TUBD1 (tubulin delta 1)
- WTAP (WT1 associated protein)
